Organism: Homo sapiens
Source: Enrichr library Rummagene signatures
Set type: gene sets mined from supplementary tables of open-access papers
Resource: https://rummagene.com/

Labelled down (104):
- AADAC (arylacetamide deacetylase)
- ABCB11 (ATP binding cassette subfamily B member 11)
- ACADM (acyl-CoA dehydrogenase medium chain)
- ACSS3 (acyl-CoA synthetase short chain family member 3)
- ADGRA3 (adhesion G protein-coupled receptor A3)
- AGL (amylo-alpha-1,6-glucosidase and 4-alpha-glucanotransferase)
- AGMO (alkylglycerol monooxygenase)
- AGPS (alkylglycerone phosphate synthase)
- AKAP11 (A-kinase anchoring protein 11)
- ANGPTL3 (angiopoietin like 3)
- AQP9 (aquaporin 9)
- ARHGAP5 (Rho GTPase activating protein 5)
- ATP13A3 (ATPase 13A3)
- ATP5MK (ATP synthase membrane subunit k)
- CAND1 (cullin associated and neddylation dissociated 1)
- CFHR1 (complement factor H related 1)
- CFHR2 (complement factor H related 2)
- CFL2 (cofilin 2)
- COPB1 (coat protein complex I subunit beta 1)
- CPB2 (carboxypeptidase B2)
- CPNE3 (copine 3)
- CRYZ (crystallin zeta)
- CSDE1 (cold shock domain containing E1)
- CSE1L (chromosome segregation 1 like)
- CYP39A1 (cytochrome P450 family 39 subfamily A member 1)
- DCPH1 (damage control phosphatase 1)
- DIO1 (iodothyronine deiodinase 1)
- DMXL1 (Dmx like 1)
- EIF2A (eukaryotic translation initiation factor 2A)
- EIF3E (eukaryotic translation initiation factor 3 subunit E)
- EIF3L (eukaryotic translation initiation factor 3 subunit L)
- EIF4A2 (eukaryotic translation initiation factor 4A2)
- ELOVL2 (ELOVL fatty acid elongase 2)
- ENPP4 (ectonucleotide pyrophosphatase/phosphodiesterase 4)
- ERBIN (erbb2 interacting protein)
- ESD (esterase D)
- F13B (coagulation factor XIII B chain)
- FCHO2 (FCH and mu domain containing endocytic adaptor 2)
- GGH (gamma-glutamyl hydrolase)
- GHR (growth hormone receptor)
- GLO1 (glyoxalase I)
- GPR34 (G protein-coupled receptor 34)
- HNMT (histamine N-methyltransferase)
- HSD17B11 (hydroxysteroid 17-beta dehydrogenase 11)
- HSD17B12 (hydroxysteroid 17-beta dehydrogenase 12)
- HSDL2 (hydroxysteroid dehydrogenase like 2)
- IPO7 (importin 7)
- ITPRID2 (ITPR interacting domain containing 2)
- KMO (kynurenine 3-monooxygenase)
- LARP4 (La ribonucleoprotein 4)
- LDHB (lactate dehydrogenase B)
- LEPR (leptin receptor)
- LTA4H (leukotriene A4 hydrolase)
- LTN1 (listerin E3 ubiquitin protein ligase 1)
- LYPLAL1 (lysophospholipase like 1)
- MANEA (mannosidase endo-alpha)
- MAOA (monoamine oxidase A)
- MBL2 (mannose binding lectin 2)
- MBNL3 (muscleblind like splicing regulator 3)
- MET (MET proto-oncogene, receptor tyrosine kinase)
- MME (membrane metalloendopeptidase)
- MRPS35 (mitochondrial ribosomal protein S35)
- MTTP (microsomal triglyceride transfer protein)
- NCOA4 (nuclear receptor coactivator 4)
- NMD3 (NMD3 ribosome export adaptor)
- OTC (ornithine transcarbamylase)
- OXR1 (oxidation resistance 1)
- PABPC1 (poly(A) binding protein cytoplasmic 1)
- PABPC3 (poly(A) binding protein cytoplasmic 3)
- PANK3 (pantothenate kinase 3)
- PIGK (phosphatidylinositol glycan anchor biosynthesis class K)
- PLS1 (plastin 1)
- PLS3 (plastin 3)
- PRDX3 (peroxiredoxin 3)
- RICTOR (RPTOR independent companion of MTOR complex 2)
- RIDA (reactive intermediate imine deaminase A)
- SC5D (sterol-C5-desaturase)
- SELENOF (selenoprotein F)
- SEPSECS (Sep (O-phosphoserine) tRNA:Sec (selenocysteine) tRNA synthase)
- SKIC3 (SKI3 subunit of superkiller complex)
- SLC40A1 (solute carrier family 40 member 1)
- SLC41A2 (solute carrier family 41 member 2)
- SLCO1B1 (solute carrier organic anion transporter family member 1B1)
- SLCO1B3 (solute carrier organic anion transporter family member 1B3)
- SLCO1B7 (solute carrier organic anion transporter family member 1B7 (putative))
- SNX4 (sorting nexin 4)
- STT3B (STT3 oligosaccharyltransferase complex catalytic subunit B)
- TCAIM (T cell activation inhibitor, mitochondrial)
- TMEM106B (transmembrane protein 106B)
- TNPO1 (transportin 1)
- TRAPPC13 (trafficking protein particle complex subunit 13)
- TSNAX (translin associated factor X)
- UFL1 (UFM1 specific ligase 1)
- UGP2 (UDP-glucose pyrophosphorylase 2)
- UGT2A3 (UDP glucuronosyltransferase family 2 member A3)
- UGT2B10 (UDP glucuronosyltransferase family 2 member B10)
- UGT2B11 (UDP glucuronosyltransferase family 2 member B11)
- UGT2B15 (UDP glucuronosyltransferase family 2 member B15)
- UGT2B17 (UDP glucuronosyltransferase family 2 member B17)
- UGT2B28 (UDP glucuronosyltransferase family 2 member B28)
- UGT2B4 (UDP glucuronosyltransferase family 2 member B4)
- UGT2B7 (UDP glucuronosyltransferase family 2 member B7)
- UQCRC2 (ubiquinol-cytochrome c reductase core protein 2)
- WASHC4 (WASH complex subunit 4)

Gene list: PMC6592166-thnov09p4141s5.xlsx-Top100 DOWN-UAP1
Study: PMC6592166
